hyperuricemia
Danio rerio, Alliance of Genome Resources disease annotations

An acquired metabolic disease that has material basis in an abnormally high level of uric acid in the blood.

Identifier: DOID:1920
Synonyms: blood urate raized; uricacidemia
Parent terms: is a acquired metabolic disease; is a Pathologic Processes
Child terms with annotated genes: autosomal dominant tubulointerstitial kidney disease (10); HRPT-related hyperuricemia (1)
Evidence codes: IEA electronic annotation

Associated genes (16):
- abcg2a (ATP-binding cassette, sub-family G (WHITE), member 2a): implicated via orthology, IEA based on Abcg2 (Mmu)
- abcg2d (ATP binding cassette subfamily G member 2 (JR blood group)): implicated via orthology, IEA based on Abcg2 (Mmu)
- apoea (apolipoprotein Ea): implicated via orthology, IEA based on APOE (Hsa)
- apoeb (apolipoprotein Eb): implicated via orthology, IEA based on APOE (Hsa)
- havcr1 (hepatitis A virus cellular receptor 1): marker via orthology, IEA based on HAVCR1 (Hsa)
- ins (preproinsulin): marker via orthology, IEA based on INS (Hsa)
- insb (preproinsulin b): marker via orthology, IEA based on INS (Hsa)
- jak2a (Janus kinase 2a): implicated via orthology, IEA based on Jak2 (Rno)
- jak2b (Janus kinase 2b): implicated via orthology, IEA based on Jak2 (Rno)
- slc22a2 (solute carrier family 22 member 2): marker via orthology, IEA based on Slc22a2 (Rno)
- slc2a9l2 (solute carrier family 2 member 9, like 2): implicated via orthology, IEA based on Slc2a9 (Mmu)
- stat3 (signal transducer and activator of transcription 3 (acute-phase response factor)): implicated via orthology, IEA based on Stat3 (Rno)
- uox (urate oxidase): implicated via orthology, IEA based on Uox (Mmu), Uox (Rno), Uro (Dme)
- uraha (urate (5-hydroxyiso-) hydrolase a): implicated via orthology, IEA based on Urah (Mmu)
- urahb (urate (5-hydroxyiso-) hydrolase b): implicated via orthology, IEA based on Urah (Mmu)
- xdh (xanthine dehydrogenase): implicated via orthology, IEA based on XDH (Hsa)

Further genes annotated to more specific terms (11):
sec61a1b hprt1 sec61a1a hnf1ba apoa4b.3 apoa4a apoa4b.1 ren apoa4b.2 si:dkey-239b22.2 hnf1bb
